Organism: Homo sapiens
Source: Enrichr library Jensen COMPARTMENTS
Set type: proteins located in a subcellular compartment
Resource: http://compartments.jensenlab.org/

Genes (31):
CALCA, VIP, TH, SLC18A3, KCNC4, PENK, SLC17A8, CALB2, PDYN, CARTPT, SLC32A1, GAL, GAD2, ACP3, NPS, PVALB, KCNA1, DBH, TAC1, NPY, TPH1, NGF, CALB1, CHAT, HTR7,
NTRK3, GFRA1, SST, GRP, KCNA2, ADCYAP1

Gene list: Pericellular basket
